Organism: Homo sapiens
Source: Enrichr library Rummagene kinases
Set type: gene sets mined from supplementary tables of open-access papers
Resource: https://rummagene.com/

Genes (80):
- ACAT1 (acetyl-CoA acetyltransferase 1)
- ACP1 (acid phosphatase 1)
- ADSL (adenylosuccinate lyase)
- ALDH3A1 (aldehyde dehydrogenase 3 family member A1)
- APEX1 (apurinic/apyrimidinic endodeoxyribonuclease 1)
- AZGP1 (alpha-2-glycoprotein 1, zinc-binding)
- BDNF (brain derived neurotrophic factor)
- BLVRB (biliverdin reductase B)
- CA6 (carbonic anhydrase 6)
- CBL (Cbl proto-oncogene)
- CBLIF (cobalamin binding intrinsic factor)
- CBLN1 (cerebellin 1 precursor)
- CDH5 (cadherin 5)
- CEACAM21 (CEA cell adhesion molecule 21)
- CES1 (carboxylesterase 1)
- CES1P1 (carboxylesterase 1 pseudogene 1)
- CMPK1 (cytidine/uridine monophosphate kinase 1)
- CNTFR (ciliary neurotrophic factor receptor)
- CPN2 (carboxypeptidase N subunit 2)
- CRABP2 (cellular retinoic acid binding protein 2)
- CRHBP (corticotropin releasing hormone binding protein)
- CSF2RB (colony stimulating factor 2 receptor subunit beta)
- CST5 (cystatin D)
- CTSS (cathepsin S)
- DDT (D-dopachrome tautomerase)
- DDTL (D-dopachrome tautomerase like)
- DDX6 (DEAD-box helicase 6)
- DPP4 (dipeptidyl peptidase 4)
- DTYMK (deoxythymidylate kinase)
- EIF4B (eukaryotic translation initiation factor 4B)
- EPHA2 (EPH receptor A2)
- EPHB2 (EPH receptor B2)
- FAS (Fas cell surface death receptor)
- FBLN1 (fibulin 1)
- FCGR2A (Fc gamma receptor IIa)
- FCGR2B (Fc gamma receptor IIb)
- FCGR2C (Fc gamma receptor IIc (gene/pseudogene))
- FKBP2 (FKBP prolyl isomerase 2)
- GBP1 (guanylate binding protein 1)
- GBP2 (guanylate binding protein 2)
- GBP3 (guanylate binding protein 3)
- GCA (grancalcin)
- GPT (glutamic--pyruvic transaminase)
- GRN (granulin precursor)
- IGFBP6 (insulin like growth factor binding protein 6)
- IL12B (interleukin 12B)
- IL1R2 (interleukin 1 receptor type 2)
- IMPA1 (inositol monophosphatase 1)
- INPP5B (inositol polyphosphate-5-phosphatase B)
- IVD (isovaleryl-CoA dehydrogenase)
- LAP3 (leucine aminopeptidase 3)
- LRPAP1 (LDL receptor related protein associated protein 1)
- MAPK3 (mitogen-activated protein kinase 3)
- MMP8 (matrix metallopeptidase 8)
- MRC1 (mannose receptor C-type 1)
- MST1 (macrophage stimulating 1)
- MST1L (macrophage stimulating 1 like (pseudogene))
- OMG (oligodendrocyte myelin glycoprotein)
- PCSK1 (proprotein convertase subtilisin/kexin type 1)
- PDIA3 (protein disulfide isomerase family A member 3)
- PEBP1 (phosphatidylethanolamine binding protein 1)
- PPIF (peptidylprolyl isomerase F)
- PRDX3 (peroxiredoxin 3)
- PRDX6 (peroxiredoxin 6)
- PRTN3 (proteinase 3)
- PSMB4 (proteasome 20S subunit beta 4)
- RRM1 (ribonucleotide reductase catalytic subunit M1)
- S100A2 (S100 calcium binding protein A2)
- S100A4 (S100 calcium binding protein A4)
- S100A7 (S100 calcium binding protein A7)
- S100A7A (S100 calcium binding protein A7A)
- S100A7P3 (S100 calcium binding protein A7 pseudogene 3)
- SERPINB1 (serpin family B member 1)
- SHC1 (SHC adaptor protein 1)
- SRI (sorcin)
- TARS1 (threonyl-tRNA synthetase 1)
- TNC (tenascin C)
- TNFSF8 (TNF superfamily member 8)
- WARS1 (tryptophanyl-tRNA synthetase 1)
- YWHAB (tyrosine 3-monooxygenase/tryptophan 5-monooxygenase activation protein beta)

Gene set: PMC10315832-Datasheet1.pdf-7-FGFR3 FGFR3
Study: PMC10315832
